STX1B
Homo sapiens, miEAA, miRTarBase mature

microRNAs (44):
hsa-miR-1180-5p, hsa-miR-1225-3p, hsa-miR-1343-3p, hsa-miR-20a-3p, hsa-miR-212-5p, hsa-miR-3143, hsa-miR-3152-5p, hsa-miR-3189-3p, hsa-miR-330-5p, hsa-miR-3690, hsa-miR-3941, hsa-miR-4254, hsa-miR-4536-3p, hsa-miR-4638-3p, hsa-miR-4642, hsa-miR-4643, hsa-miR-4667-3p, hsa-miR-4793-5p, hsa-miR-4802-3p, hsa-miR-5187-5p, hsa-miR-543, hsa-miR-545-5p, hsa-miR-551a, hsa-miR-551b-3p, hsa-miR-5689,
hsa-miR-6072, hsa-miR-660-3p, hsa-miR-6728-5p, hsa-miR-6742-3p, hsa-miR-6758-5p, hsa-miR-6767-3p, hsa-miR-6769a-3p, hsa-miR-6783-3p, hsa-miR-6836-3p, hsa-miR-6852-5p, hsa-miR-6856-5p, hsa-miR-6865-3p, hsa-miR-6891-3p, hsa-miR-7114-3p, hsa-miR-802, hsa-miR-8064, hsa-miR-8485, hsa-miR-939-3p, hsa-miR-942-3p
